# Solid pseudopapillary tumour of the pancreas

Organism: Homo sapiens
Source: DisGeNET, all sources
Class: Neoplastic Process

Score below 0.1, mostly text-mined (9):
- CTNNB1 (catenin beta 1)
- AR (androgen receptor)
- CCND1 (cyclin D1)
- CSF3 (colony stimulating factor 3)
- EGFR (epidermal growth factor receptor)
- GLUL (glutamate-ammonia ligase)
- PGR (progesterone receptor)
- AMACR (alpha-methylacyl-CoA racemase)
- LEF1 (lymphoid enhancer binding factor 1)

UMLS: C1336030
